Gene list: medullary collecting duct
Species: Homo sapiens
Database: Harmonizome dataset TISSUES Text-mining Tissue Protein Expression Evidence Scores
Description: Medullary collecting ducts are divided into outer and inner segments, the latter reaching more deeply into the medulla. The variable reabsorption of water and, depending on fluid balances and hormonal influences, the reabsorption or secretion of sodium, potassium, hydrogen and bicarbonate ion continues here. (BRENDA Tissue and Enzyme Source Ontology, BTO_0004536)
Set type: tissue
Association: protein-tissue associations from automated text-mining of biomedical literature
Measurement: association by text-mining

Genes (314):
AQP2, SLC14A2, DNAH8, NPPA, RHBG, RHCG, AQP3, AVP, AVPR2, SCNN1A, ATP11A, SLC14A1, EDN1, AQP4, SLC26A7, ATP6V1B1, CLCNKA, SCNN1B, TALDO1, CA2, LRRC47, NFAT5, P2RY2, EDNRA, PKD2,
RHCE, SLC26A4, ATP6AP2, AKR1B1, SLC12A1, SLC4A7, IFT56, KCNJ1, RHD, SLC4A1, AQP1, KNG1, MPDZ, EDN3, REN, SGK1, RGL3, ANKS6, PKD1, SLC4A4, AQP6, VAMP2, STX7, NPHP3, SCNN1G,
ATP4A, CYS1, NSF, ADCY2, SYT8, VAMP3, AGTRAP, CA4, SLC9A5, STX4, CLCA4, MEGF9, SLC9A3, SLC4A8, SORD, CFTR, CLCA2, BICC1, VIPAS39, NPPC, STXBP2, SLC4A2, PKHD1, ATP12A, SNAPIN,
HSD11B2, EDNRB, GUCY2C, NPR1, WNK4, CLCA1, NEK8, SAFB2, MAPK9, FCGRT, NR3C2, SDCCAG8, KCNA7, CALM3, CALM2, CALM1, SLC4A3, GDPD5, NEK9, KLF12, KCNK12, NPHP1, SUCNR1, ADM, PDE5A,
KCNK13, SLC9A2, SLC9A9, NOS3, STC1, GPAT2, ECE1, ENPP3, CEP290, NAPA, OXTR, AKAP11, RNASEH2A, CA12, FXYD4, MC3R, EGR1, PTH, SLC9A6, CNTN1, PALM, DNM1, CSNK1D, PPARD, VPS33B,
KCNA6, HSPA4L, PTGS1, NPR3, NOS1, DCPS, HSPA4, STX3, CARS1, BANF1, ZNF699, PTGER4, PRKCG, ADRA2B, AQP12A, WNK3, PTGES, BMPR1A, PKP4, MLLT6, CHKA, SLC26A9, PURB, ATP6V0A4, UMOD,
DOT1L, TINAG, NUCLEOLIN, GRK4, ARPC3, DNM3, MET, MYO9B, GPC3, BMP7, SLC9A1, CLDN4, NUP88, IGF1, HOXB7, KIF3B, PNPLA6, FXYD2, AQP7, GLS, KL, CREB1, GCG, MMUT, PPARA,
NEDD4L, AKAP13, SLC5A3, EPRS1, MAL2, GRIN3B, GPC4, NEDD4, TGFB1, SLC4A11, NPTXR, ATF2, AQP11, GLS2, ADCY6, TPCN1, EGFR, STX1A, MAPRE1, FXYD1, BDKRB2, RHAG, DRD5, SLC12A2, BSND,
KCNJ8, CRYAB, GPR4, ATP1B1, PLS3, PTPRA, TRPV5, GNA15, FOXI1, HCN2, NR1H2, HOXD3, GNA11, PKD2L1, ADRA2A, PTGER3, PTGS2, ANXA2, PPARG, ATP2B3, MAP4K4, POLB, DDIT3, ACTB, FXYD3,
INVS, NLE1, RPGRIP1L, MAPK10, ACTG1, NT5C1A, KCNA1, CDH1, BORA, JUN, CALB1, UTS2, NR3C1, ABCC5, OCRL, GDF15, TPRG1L, NT5E, WT1, OSGEP, MANF, AQP5, MAPK11, DEFB1, MAP3K7,
CEACAM8, CEACAM6, CRNN, ID3, ID2, XDH, ETV5, ID1, RAMP3, MLANA, RAMP2, WNT11, KRT14, P2RX4, GADD45A, CALCRL, KRT20, P2RX1, ETV4, P2RX2, RYR2, KRT7, ADRA1D, ITGA1, CELSR3,
RBSN, TSC2, PGD, EPOR, CLCN3, MARK3, BSN, GSN, S100A6, ARHGEF12, GOLPH3, CLDN3, ITPR3, SHB, CCN2, EPHA1, PTPRF, MAPK14, COA8, DNM2, BLVRA, ILK, RAB11A, ITPR1, RNPEP,
CHD4, RGMB, SLC6A7, EPHA5, SNAP25, MMP10, CTTN, NFATC3, SMO, AKAP1, S100A4, MC5R, CAV1, RXFP1
